Organism: Gallus gallus
Source: Gene Ontology annotations
Aspect: molecular function
Evidence codes: IEA electronic annotation

Genes annotated directly (1):
- PTCH1 (patched 1): enables, IEA

Further genes annotated to more specific terms (46):
RFT1, CLPTM1L, ANO4, ATP8B3, ATP8A2, ATP10D, SERINC2, ATP9B, ABCA7, ABCA3, ATP8B1, ATP8A1, ABCA1, ATP11B, VMP1, ATP11A, ATP11C, PCTP, PITPNB, ABCB1LA, ABCA4, TMEM63B, ANO9, LOC107055991, MFSD2A,
ATP8B2, ATP10A, ABCA2, ATP9A, PITPNA, ABCB1, PLSCR5, ANO3, ATP10B, ABCG1, ANO6, XKR8, PITPNM1, CDC50A, ATG9A, SERINC3, TMEM41B, VDAC2, PITPNM2, ATP8B4, PLSCR1

GO term: intramembrane lipid carrier activity
Enables the transport of a lipid from a region of a membrane to a different region on the same membrane.
Identifier: GO:0140303
Parent terms: is a transporter activity; is a lipid carrier activity
Child terms with annotated genes: phosphatidylcholine intramembrane carrier activity (16); phospholipid scramblase activity (16); sphingolipid intramembrane carrier activity (6); ATPase-coupled intramembrane lipid carrier activity (25)
